# decreased lymphocyte cell number

Organism: Mus musculus (genes given as human orthologs)
Source: Harmonizome dataset MPO Gene-Phenotype Associations
Set type: phenotype
Association: gene-phenotype associations from phenotyping studies of knockout mice
Measurement: association by various assays depending on phenotype

fewer than normal number of the cells involved in adaptive immune reactions of the body in most inflammatory and autoimmune diseases, including B cells, T cells and natural killer cells (Mammalian Phenotype Ontology, MP_0005016)

Genes (617):
ABCB1, ABL1, ACKR3, ACP2, ACSL3, ADA, ADGRF5, AFF1, AIM2, AIRE, AKAP13, AKAP9, AMPD3, AP1G1, APC, APEX2, APOE, ARHGAP15, ARHGDIA, ARHGDIB, ARHGEF1, ARHGEF4, ARHGEF6, ARID3A, ARID4A,
ARID5A, ARID5B, ARL4D, ASL, ASNS, ASXL1, ATF2, ATG16L2, ATM, ATP11C, B2M, B3GNT5, B9D1, BACH2, BAD, BAG3, BATF, BATF3, BCL10, BCL11A, BCL11B, BCL2, BCL2L1, BCL2L11, BCL3,
BCL6, BCL6B, BCLAF1, BHLHE40, BIRC2, BIRC3, BLNK, BMAL1, BMF, BRAF, BST1, BTK, C3AR1, CACNB4, CACYBP, CADM1, CARD11, CARMIL2, CASP3, CBFA2T3, CBFB, CBL, CCDC171, CCL13, CCL19,
CCL25, CCL5, CCND3, CCR1, CCR10, CCR2, CCR4, CCR5, CCR6, CCR7, CCR9, CD19, CD1D, CD22, CD247, CD27, CD274, CD28, CD3D, CD3E, CD3G, CD4, CD40, CD40LG, CD47,
CD5, CD5L, CD69, CD70, CD72, CD74, CD79A, CD79B, CD81, CD83, CD84, CD86, CD8A, CD8B, CDH17, CDK6, CDS2, CHD2, CHI3L1, CHRNA9, CHRNB2, CHST1, CHST3, CIITA, CLEC10A,
CLEC4E, CLK1, COL10A1, COMMD3-BMI1, CORO1A, CR2, CREBBP, CRIP3, CRLF2, CSF1, CSF1R, CTCF, CTLA4, CTSD, CTSV, CUX1, CX3CR1, CXCL10, CXCL12, CXCL16, CXCR2, CXCR4, CYBC1, CYCS, CYLD,
CYP1A1, CYP27B1, CYTIP, DAPP1, DCBLD2, DCK, DCLRE1C, DEF6, DGKZ, DIAPH1, DKC1, DKK3, DLK1, DLL1, DMTF1, DNMT3B, DNTT, DOCK2, DOCK8, DTX1, E2F1, E2F4, EBF1, EBI3, EEF1A2,
ELF4, ELK4, ELMOD1, ENTPD1, EOMES, EP300, EPS15, ERG, ESR1, ETS1, EWSR1, F3, FADS1, FAS, FASLG, FBXO7, FCMR, FES, FGF23, FLI1, FLT3, FLT3LG, FNIP1, FOS, FOXN1,
FOXP1, FOXP3, FUS, FYB1, FYN, FZD9, GABPA, GADD45A, GALC, GALNT1, GALR2, GATA1, GATA3, GCLC, GCNT2, GFI1, GIMAP1-GIMAP5, GIMAP6, GIT2, GON4L, GPER1, GPR15, GPR183, GPR83, GRAP2,
GSE1, GSX1, H2AX, HAX1, HBP1, HCLS1, HCST, HELLS, HIVEP2, HIVEP3, HLA-A, HLA-DMA, HLA-DQA1, HLA-DQB1, HLA-G, HNRNPLL, HPRT1, HR, HRH1, HTR3A, HTRA2, ICOS, ID1, ID2, ID3,
IDO1, IER3, IFITM1, IFNAR1, IFNAR2, IFNB1, IFNE, IFNGR1, IGHD, IGHG1, IGHM, IGKC, IGLC1, IGLL1, IKBKG, IKZF1, IKZF3, IL13, IL15, IL15RA, IL17A, IL17C, IL17F, IL17RB, IL1R1,
IL2, IL21, IL21R, IL23A, IL2RB, IL2RG, IL33, IL36R, IL4R, IL5RA, IL6, IL6ST, IL7, IL7R, ING1, INPP5D, IRF1, IRF2, IRF4, IRF8, ITFG2, ITGA4, ITGA6, ITGAD, ITGAE,
ITGAL, ITGAM, ITGB7, ITK, ITPKB, JAG2, JAK1, JAK3, JCHAIN, KAT6A, KAZN, KDELR1, KDM4C, KIAA1549L, KIFAP3, KISS1R, KIT, KITLG, KL, KLF13, KLHDC2, KLHL6, KLRK1, KMT2A, KMT2E,
KMT5B, KPTN, LAIR1, LAMA2, LAT, LBR, LCK, LCP2, LEP, LEPR, LGALS3, LGALS9B, LIG4, LRFN2, LRMDA, LTA, LTB, LTBR, LYL1, LYN, LYST, MADCAM1, MALT1, MAML1, MAP3K14,
MAPK3, MARCHF1, MAVS, MCF2L, MCL1, MCM4, MDM2, MEFV, MERTK, MGAT2, MINDY1, MIR150, MIR155, MIR210, MMP12, MMP19, MPZL2, MRAS, MRC1, MS4A1, MSH2, MSI2, MTOR, MTSS1, MYB,
MYBL1, MYC, MYL12A, MYO1G, MYSM1, MYT1L, NBN, NCAPH2, NCKAP1L, NCR1, NDST3, NEDD4, NEDD9, NF1, NFATC1, NFATC2IP, NFE2L2, NFIL3, NFKB1, NFKB2, NFKBIA, NFKBIB, NFKBID, NHEJ1, NIPAL3,
NKX2-3, NLK, NLRC5, NLRP3, NOTCH1, NOTCH2, NOTCH3, NPC2, NPY1R, NQO1, NR1D2, NR3C1, NUP98, OTUB2, P2RX5, PARL, PARP14, PARVB, PATZ1, PAX1, PAX5, PBX1, PCGF2, PCSK1, PDCD1,
PDCD1LG2, PEDS1, PFDN1, PGM3, PIK3AP1, PIK3CD, PIK3CG, PIK3R1, PKNOX1, PLA2G10, PLA2G6, PLCD1, PLCG2, PLCL2, PNP, POLM, POU1F1, POU2AF1, POU2F2, PPM1D, PPP3CB, PRDM1, PRKCB, PRKCH, PRKCQ,
PRKCZ, PRKDC, PRSS50, PSMB10, PSMB11, PSMB9, PSME3, PTCRA, PTPN2, PTPN22, PTPN6, PTPRC, PYCARD, RAD50, RAG1, RAG2, RASA3, RASGRP1, RASGRP3, RASSF2, RASSF5, RBBP7, RELA, RELB, RFX5,
RGS1, RGS13, RGS5, RHBDF2, RHOH, RIC1, RIGI, RIPK1, RNASE10, RNF168, RNF8, RORC, RPL22, RRAS, RRAS2, RUNX1, RUNX2, RUVBL2, S1PR1, S1PR5, SAP130, SASH3, SATB1, SCMH1, SELL,
SEMA4D, SEMA5B, SEPTIN8, SERPINB2, SERPINI2, SETMAR, SFN, SFRP1, SGMS1, SGO1, SGPL1, SH2B3, SH2D1A, SH2D3C, SH3BP2, SHARPIN, SHCBP1, SIAE, SIGLEC1, SIRPA, SIRT1, SIRT2, SIRT6, SIT1, SLC19A1,
SLC37A4, SLC39A3, SLC4A4, SMARCAL1, SOCS1, SORBS1, SOX13, SOX4, SP3, SPI1, SPNS2, SPPL2A, SSBP2, ST14, ST3GAL4, ST6GAL1, ST8SIA1, STAT3, STAT5A, STAT5B, STAT6, STK17B, STK4, SYK, SYTL1,
TACC3, TAP1, TAP2, TAPBP, TBK1, TBX21, TCF12, TCF3, TCF7, TCIRG1, TDP2, TESPA1, TET2, TGFB1, THBS1, THEMIS, TICAM1, TLR7, TLR8, TMC6, TMEM127, TNF, TNFRSF11A, TNFRSF13C, TNFRSF17,
TNFSF11, TNFSF13B, TNFSF15, TOX, TP53BP1, TPP2, TRAF2, TRAF3, TRAF6, TRBV14, TRDMT1, TRIB2, TSHR, TUSC2, TWSG1, TXNIP, UNC93B1, VAV1, VAV2, VCF1, VDR, VEGFA, VPREB1, WAS, WDR37,
WIPF1, WNT1, WNT4, WTAP, XCL1, XRCC5, XRCC6, ZAP70, ZBTB1, ZBTB16, ZBTB7A, ZBTB7B, ZC3HC1, ZEB1, ZFP36, ZNF175, ZNF335

Link: http://www.informatics.jax.org/searches/Phat.cgi?id=MP:0005016
